Organism: Arabidopsis thaliana
Source: Plant Cistrome DAP-seq (O'Malley et al. 2016)
Assay: DAP-seq on PCR-amplified, unmethylated leaf genomic DNA
Peaks: 2095
Target rule: peak summit from 1,000 bp upstream to 200 bp downstream of the gene start

Genes with a peak near their start (586):
ABCA3, ABCA7, ABCB3, ABCC10, ABCG38, ABO6, ACR8, ACS8, AGL101, AGL51, AGL89, AIG1, AIP3, AIRP1, ANAC087, AOX1C, APG5, APX6, ARI14, ARI16, ARV1, ASAT1, ASL1, AT1G01390, AT1G02540,
AT1G02550, AT1G02575, AT1G04340, AT1G04380, AT1G08040, AT1G08340, AT1G08790, AT1G08910, AT1G09370, AT1G10090, AT1G10530, AT1G11684, AT1G11860, AT1G13160, AT1G13640, AT1G15860, AT1G16000, AT1G16770, AT1G17620, AT1G18486, AT1G18490, AT1G19340, AT1G19390, AT1G19620, AT1G19990,
AT1G20520, AT1G21340, AT1G21480, AT1G22660, AT1G23250, AT1G24420, AT1G24430, AT1G24580, AT1G26390, AT1G26420, AT1G27050, AT1G29100, AT1G29580, AT1G30910, AT1G31550, AT1G31670, AT1G31720, AT1G32250, AT1G32470, AT1G32910, AT1G32930, AT1G33090, AT1G34490, AT1G35420, AT1G48400,
AT1G49390, AT1G50070, AT1G50870, AT1G50890, AT1G50970, AT1G53550, AT1G53660, AT1G53705, AT1G53815, AT1G53820, AT1G53930, AT1G54220, AT1G56400, AT1G57565, AT1G58120, AT1G58122, AT1G58245, AT1G60505, AT1G60570, AT1G60750, AT1G61360, AT1G62690, AT1G63855, AT1G64320, AT1G65170,
AT1G65570, AT1G66130, AT1G66360, AT1G66900, AT1G66920, AT1G66940, AT1G67000, AT1G67020, AT1G69480, AT1G70110, AT1G70120, AT1G70630, AT1G71140, AT1G72620, AT1G73340, AT1G75260, AT1G75860, AT1G75870, AT1G76770, AT1G76780, AT1G76892, AT1G77770, AT1G78520, AT1G78720, AT1G78820,
AT1G78940, AT1G79190, AT2G01010, AT2G01020, AT2G01021, AT2G01023, AT2G02970, AT2G03010, AT2G03460, AT2G05320, AT2G05360, AT2G05430, AT2G08986, AT2G15325, AT2G15880, AT2G17710, AT2G17740, AT2G18193, AT2G18330, AT2G18860, AT2G19410, AT2G21440, AT2G21760, AT2G23400, AT2G25360,
AT2G27410, AT2G27505, AT2G29040, AT2G29360, AT2G29790, AT2G31410, AT2G32600, AT2G32820, AT2G33090, AT2G33300, AT2G33855, AT2G34170, AT2G34890, AT2G35900, AT2G35945, AT2G40450, AT2G41415, AT2G43700, AT2G44360, AT2G44390, AT2G44400, AT2G44930, AT3G01085, AT3G01313, AT3G01316,
AT3G02590, AT3G03770, AT3G04150, AT3G04200, AT3G04330, AT3G06220, AT3G06640, AT3G07830, AT3G08520, AT3G09320, AT3G09540, AT3G09550, AT3G10580, AT3G10986, AT3G11350, AT3G11385, AT3G11415, AT3G11770, AT3G12850, AT3G12860, AT3G13010, AT3G14855, AT3G15040, AT3G15960, AT3G16350,
AT3G18670, AT3G18680, AT3G19230, AT3G19235, AT3G19240, AT3G19610, AT3G19615, AT3G20200, AT3G20220, AT3G20260, AT3G20978, AT3G21000, AT3G21570, AT3G21781, AT3G22030, AT3G22440, AT3G22720, AT3G25590, AT3G25600, AT3G26880, AT3G27030, AT3G27630, AT3G27640, AT3G28510, AT3G28570,
AT3G28610, AT3G29300, AT3G30705, AT3G43750, AT3G43940, AT3G43950, AT3G44760, AT3G45400, AT3G45500, AT3G45670, AT3G45760, AT3G45965, AT3G46260, AT3G46800, AT3G46870, AT3G46890, AT3G47180, AT3G48020, AT3G48210, AT3G49305, AT3G50190, AT3G50400, AT3G50835, AT3G51360, AT3G52260,
AT3G52345, AT3G52350, AT3G53040, AT3G53490, AT3G56050, AT3G56350, AT3G56360, AT3G56410, AT3G57950, AT3G58210, AT3G58250, AT3G58360, AT3G58400, AT3G58410, AT3G59110, AT3G59250, AT3G59260, AT3G59840, AT3G60050, AT3G60110, AT3G60560, AT3G61720, AT3G63290, AT3G63320, AT3G63360,
AT4G00467, AT4G01760, AT4G02230, AT4G03290, AT4G03450, AT4G04980, AT4G05240, AT4G05494, AT4G08351, AT4G09130, AT4G09300, AT4G09440, AT4G09970, AT4G10507, AT4G12190, AT4G13505, AT4G14615, AT4G15040, AT4G17713, AT4G17990, AT4G19820, AT4G21250, AT4G22265, AT4G23510, AT4G25180,
AT4G26582, AT4G29710, AT4G30030, AT4G30050, AT4G30310, AT4G31070, AT4G31150, AT4G31460, AT4G31620, AT4G32785, AT4G32790, AT4G33150, AT4G34220, AT4G34930, AT4G35985, AT4G36610, AT4G37170, AT4G37175, AT4G37710, AT4G38870, AT4G39345, AT4G39530, AT5G02460, AT5G04000, AT5G04267,
AT5G05880, AT5G05900, AT5G05910, AT5G06790, AT5G07135, AT5G09560, AT5G09770, AT5G09850, AT5G10130, AT5G10340, AT5G10660, AT5G11820, AT5G11990, AT5G14011, AT5G14510, AT5G14990, AT5G15110, AT5G15750, AT5G16420, AT5G18850, AT5G18970, AT5G22660, AT5G24879, AT5G24880, AT5G25050,
AT5G26100, AT5G26114, AT5G27220, AT5G27850, AT5G28320, AT5G33370, AT5G35631, AT5G35640, AT5G35950, AT5G37050, AT5G37140, AT5G37320, AT5G38250, AT5G38386, AT5G38396, AT5G38610, AT5G39940, AT5G40880, AT5G41774, AT5G41780, AT5G42010, AT5G42490, AT5G42850, AT5G43390, AT5G43520,
AT5G43790, AT5G44300, AT5G44960, AT5G46105, AT5G46510, AT5G48510, AT5G48710, AT5G51260, AT5G52270, AT5G52420, AT5G52780, AT5G53635, AT5G54820, AT5G54930, AT5G55150, AT5G56520, AT5G57270, AT5G57345, AT5G59540, AT5G60060, AT5G60070, AT5G60310, AT5G60520, AT5G62420, AT5G62840,
AT5G64780, AT5G65305, AT5G67540, AT5G67640, ATL1F, ATL63, BAM6, BAP2, BGAL9, BGLU46, bHLH39, BLH11, BPS3, C/VIF1, CA2, CBSX3, CCL, CDC20.5, CIPK19, CKS, CLE10, CLE12, CLE16, CLE45, CLE9,
CNGC15, CNGC16, CNGC7, CPK16, CPK26, cPT9, CRD1, CRF8, CRK12, CRK13, CRK36, CSLB01, CSLB02, CSLG1, CYC1BAT, CYCA3;3, CYCD7;1, CYP706A7, CYP71B34, CYP76C2, CYP86C2, CYP86C4, CYP88A3, CYP96A1, CYP96A14P,
CYP96A2, CYP96A5, DAZ2, DBR1, DCAF1, DCL4, DEG3, DJ1A, DPD1, EBS3, EC1.2, EMB2217, emb2731, ESP, EXPA10, EXPA12, FDM3, FIP2, G3Pp2, GATA23, GER1, GGPS2, GLYI8, GNA1, GSTF12,
GSTU2, GTE3, HA8, HDA9, HDG7, hemf2, HGO, HIR2, HOS3-1, ICK1, IDH-IV, ILL5, IQD13, KAC2, KLCR1, KT1, LCR38, LCR55, LigB, LUL2, MAP1B, MAP65-9, MEF18, MGD1, MGP4,
MIR156h, MIR399c, MIR822, MKK8, MLO13, MUB6, MYB40, MYB46, NAC010, NAC050, NAC073, NAC094, NAP1;4, NAT7, NDP1, NFU5, NRAMP6, NRPD1A, OPT5, OTP86, PAP1, PDE247, PDK1, PDLP7, PDLP8,
PEX11D, PGSIP1, PHE1, PMT1, PPa3, PRPL11, PTAC16, PUM22, RALFL19, RALFL20, RALFL5, RFC1, RGTA2, RIC5, RID2, RLP55, ROPGEF10, RR16, RR18, RR20, RTFL11, RTFL9, RWA1, SAL2, SAUR20,
SCRL23, SDH1-2, SEC15A, SERAT2;1, SIP1, SK13, SK21, SMAP2, SNL1, SRF4, SRP2, STP6, SYP61, SYTD, TAF11b, TAS3, TES, TGA9, THO1, TOP1BETA, TPX2, TRXF2, TY1, U1A, U6-29,
UGT76C1, ULI3, VAG2, VPS20.2, WAK5, WIH3, WOX10, XIP1, XLG1, XTH19, YSL2

Regulon: NAC096 binding targets
Family: NAC
Product: NAC domain containing protein 96
GEO sample: GSM1925572
